# dITP diphosphatase activity

Organism: Homo sapiens
Source: Gene Ontology annotations
Aspect: molecular function
Evidence codes: EXP inferred from experiment; IBA biological aspect of ancestor; IEA electronic annotation; ISS sequence or structural similarity

Catalysis of the reaction: dITP + H2O = dIMP + H+ + diphosphate.

Genes annotated directly (2):
- NUDT16 (nudix hydrolase 16): enables, ISS
- ITPA (inosine triphosphatase): enables, EXP PMID:11278832; EXP PMID:17090528; IBA; IEA

Identifier: GO:0035870
Synonyms: 2'-deoxyinosine-5'-triphosphate pyrophosphohydrolase activity; deoxyinosine triphosphate pyrophosphatase activity; dITP pyrophosphatase activity
Parent terms: is a nucleoside triphosphate diphosphatase activity
